Organism: Danio rerio
Source: Gene Ontology annotations
Aspect: biological process
Evidence codes: IBA biological aspect of ancestor; IEA electronic annotation; IGI genetic interaction; IMP mutant phenotype; ISS sequence or structural similarity

Genes annotated directly (27):
- copb1 (coat protein complex I subunit beta 1): acts upstream of or within, IMP PMID:9007233
- dtwd2 (DTW motif tRNA-uridine aminocarboxypropyltransferase 2): acts upstream of or within, IMP PMID:25533962
- elp3 (elongator acetyltransferase complex subunit 3): acts upstream of or within, IMP PMID:32023806
- epha4a (eph receptor A4a): acts upstream of or within, IGI with tbx6 PMID:13678588
- fgf8a (fibroblast growth factor 8a): acts upstream of or within, IMP PMID:9609821
- greb1 (growth regulating estrogen receptor binding 1): acts upstream of or within, IMP PMID:31988092
- inpp5ka (inositol polyphosphate-5-phosphatase Ka): acts upstream of or within, IMP PMID:28190459
- lamb2 (laminin subunit beta 2): acts upstream of or within, IMP PMID:22713473
- lamc1 (laminin subunit gamma 1): acts upstream of or within, IMP PMID:9007233; IMP PMID:9007234
- loxl3a (lysyl oxidase like 3a): involved in, ISS
- loxl3b (lysyl oxidase like 3b): involved in, ISS
- meox1 (mesenchyme homeobox 1): acts upstream of or within, IMP PMID:25119043 | involved in, IMP PMID:25119043; ISS; IBA
- meox2a (mesenchyme homeobox 2a): involved in, IBA
- psd2 (pleckstrin and Sec7 domain containing 2): acts upstream of or within, IMP PMID:25533962
- psen1 (presenilin 1): acts upstream of or within, IMP PMID:12941610; IMP PMID:19563801 | involved in, IEA
- psen2 (presenilin 2): acts upstream of or within, IMP PMID:19563801 | involved in, IEA
- rgs3a (regulator of G protein signaling 3a): acts upstream of or within, IGI with ZFIN:ZDB-MRPHLNO-090915-1 PMID:20628572; IMP PMID:20628572
- ripply1 (ripply transcriptional repressor 1): acts upstream of or within, IMP PMID:29879477
- slc7a6os (solute carrier family 7 member 6 opposite strand): acts upstream of or within, IMP PMID:25803583
- smo (smoothened, frizzled class receptor): acts upstream of or within, IMP PMID:28777795
- tbx16l (T-box transcription factor 16, like): acts upstream of or within, IGI with ZFIN:ZDB-GENO-171117-18 PMID:28691257
- tbx6 (T-box transcription factor 6): acts upstream of or within, IGI with epha4a PMID:13678588; IMP PMID:13678588; IMP PMID:23213474
- tbxta (T-box transcription factor Ta): acts upstream of or within, IMP PMID:9007233; IGI with ZFIN:ZDB-GENO-070131-1 PMID:9053309
- tdgf1 (teratocarcinoma-derived growth factor 1): acts upstream of or within, IGI with ZFIN:ZDB-GENO-070131-1 PMID:9053309
- tgfbr3 (transforming growth factor, beta receptor III): acts upstream of or within, IMP PMID:26174808
- tnpo1 (transportin 1): acts upstream of or within, IMP PMID:28777795
- wnt5b (wingless-type MMTV integration site family, member 5b): acts upstream of or within, IGI with ZFIN:ZDB-MRPHLNO-110523-7 PMID:20628572

Further genes annotated to more specific terms (61):
apc, axin1, bbs4, bcl2l10, ccdc80, cdh2, cdx4, chd7, chrd, chuk, crim1, cyp26a1, dlc, dld, efna5b, efnb2a, epha3, ephb4b, fbxl18, fn1a, foxc1a, foxh1, fxr1, her7, kcnh1a,
kcnh1b, kif22, ldb3a, lef1, mapk14a, mef2aa, mib1, myhz1.1, naa15a, naa15b, naa35, naa50, neo1a, nkd1, notch1a, pdlim7, ppp2r3a, prrc1, ptpn21, ptprub, pxna, pxnb, rap1b, rapgef1a, rbm24a,
rbm24b, ripply2, sall1a, scube2, shha, supt6h, tle3a, trip4, vangl2, wnt8a, zeb2a

GO term: somite development
The progression of a somite from its initial formation to the mature structure. Somites are mesodermal clusters that are arranged segmentally along the anterior posterior axis of an embryo.
Identifier: GO:0061053
Parent terms: is a epithelium development; part of embryo development
Child terms with annotated genes: somitogenesis (60); myotome development (5); sclerotome development (5)
